# MYB (MYB proto-oncogene, transcription factor)

Organism: Homo sapiens
Source: ChEA3 tissue library, adipose
Content: genes co-expressed with the factor in samples of this tissue

Co-expressed genes (300):
RBBP4P2 NKX2-2 SLC12A5 PTMAP5 CYP4F2 FRMPD3 UBE2L4 KRT18P4 SEPTIN7P6 PCBP2P1 KRT8P46 RP11-275F13.3 TUBA3D UGT1A6 CTC-250P20.2 KRT6C RPS4XP16 AL365273.1 MT3 TSSK1B SCN3A ESRRAP2 OVOL1 PTENP1 TAC4
TUBBP5 KHDRBS2 RP11-1036E20.7 NCOR1P1 R3HDM2P2 CYP4F23P MYCN MC1R ENHO LYPD8 SLC6A19 TUBA4A GAD1 CHTOP CLCA1 BMS1P12 TIAM2 CTTNBP2NL RP5-1099D15.1 RBFOX1 AL078584.1 SLC6A17 CSNK2A1 TUBA1B ODF2
LRP4 KCNJ10 GLYATL1 SMCO4 FOXD3 SPECC1L-ADORA2A KCNN2 PAIP2 MYOT HHATL RAB3A YTHDF3 RP3-370M22.8 HNRNPU AC243587.1 HMGN2P5 NLRP11 FKBP4 VSTM2A BMS1P4 AC018735.1 TET3 PDXDC2P GOLGA8DP CLCA4
PCBP2 AC097523.3 RBM4B HNRNPA1L3 PPP1R2 FSTL5 CSNK1G1 ABHD16A RP11-643G16.4 CTD-2666L21.1 NKD1 CAMK2A PSPC1P1 RPS9P1 RP11-340E6.1 BMS1 ABCB1 RAB28P5 KRT8P33 RP11-727A23.1 AC092835.2 CNIH2 PPIEL SYNJ2BP-COX16 IRF6
RP11-96L14.7 OAZ2 TUBA1A KCNJ13 RNASE3 VPS11 RP11-58C22.1 MATN1 PPP1R9B RAB40AL RFPL2 DDN RP11-454P7.3 ZNF608 AC007389.1 PTMAP2 CFAP47 KCNJ4 ANKRD18CP SLC25A24P1 NDP AC025263.3 DEFB131A DASS-23B5.1 ZP3RP
PDE4DIPP4 PTMAP4 KRT18P12 NBPF7P ANKFN1 RP13-210D15.4 RFPL1 R3HDM2 HMGN2P38 FAM25BP LRRC7 RP11-474N8.9 SERTM2 CLVS2 RP11-605P22.1 TMEM132D RP3-511B24.5 AF001550.9 RP11-404P21.9 NKX6-2 GIMD1 CYP4A26P RP11-613H2.1 FAM25A PFN1P3
HCG22 MGAM2 NBPF5P CEACAM20 TRGV1 OOSP1 FAM86FP AC007272.3 LDC1P KRTAP5-2 FBP2 RP11-157L3.6 KCNC2 APOA4 PPP1R2P1 ANTXRLP1 CALML3 RP11-145E5.5 DEFB109B SYT13 TRGV3 PARG DEFB109A AC023908.1 OR51B5
RP11-343C2.7 RP11-1223D19.2 GLUD1P6 EMG1 CYP4A27P EEF1DP2 GPR79P CEP164P1 FAM3D ZCCHC12 RP11-123K3.4 RP11-193F5.4 RP11-433C9.3 E2F4 RP11-6B6.3 CPLX3 RP3-465N24.5 ZNF705A DUXAP8 HMGB3P20 SPINK7 AC007228.8 SPTLC1P1 SMURF2P1 RNY4P13
STRIP1 SLC39A12 RP11-508N22.9 ALPI CCDC150P1 CA7 UBE2L2 CTD-2207L17.1 LMAN1L GRM5 C3orf85 RP11-15B24.3 SERPINA15P AC144568.4 OR52H2P DPPA2P4 ST3GAL1P1 PFN1P6 SIGLEC22P AC004381.8 UGT2B17 CTC-295J13.3 COX7BP2 RP11-98L12.2 CTD-2313N18.7
RP11-307N16.6 UBE2Q2P11 TRIM31 RP3-391O22.3 RP11-403I13.4 LA16C-60H5.7 RPSAP41 ENPP7P3 AC055876.1 GLYCAM1 RP11-403F21.4 RP11-84A14.6 RP11-303G3.6 RUNDC3A RP11-343C2.9 MRPL35P3 BMS1P7 RP1-37E16.12 CTD-2285G11.1 HNRNPA1P7 RP11-55J15.2 MRPS31P4 KCNK4 RP11-672F9.1 MRPL42P4
IFITM4P RP11-23J9.6 RP11-64D22.5 LAMP5 CTD-2547E10.6 ENPP7P4 BRINP3 RP11-403I13.9 RP11-402G3.5 OR6F1 GALNT7 RPL13P6 FIGNL2 ACSM5P1 MS4A15 RP11-213G2.1 DEFA6 PFN1P4 AC016582.2 HSFY2 ACMSD ALPP LY6D SRP54-AS1 OR2A4
XX-FW81066F1.2 RP4-614O4.11 FAM91A1 RP11-204M4.2 CTNNA2 CDH9 AC000095.12 SEPTIN3 RP11-392E22.5 LGALS9DP RNF126P1 CCDC196 RP11-382B18.5 ARSLP1 FAM91A3P CD99P1 ANOS2P ACSM4 RP11-848P1.9 RP11-885B4.2 LINC00674 ENPP7P1 CICP16 RP11-697N18.3 RP11-425L10.1
